deoxynucleoside kinase activity
Mus musculus, Gene Ontology annotations

Catalysis of the reaction: ATP + 2'-deoxynucleoside = ADP + 2'-deoxynucleoside 5'-phosphate.

Identifier: GO:0019136
Parent terms: is a nucleobase-containing compound kinase activity
Child terms with annotated genes: deoxyadenosine kinase activity (4); deoxycytidine kinase activity (3); deoxyguanosine kinase activity (2); thymidine kinase activity (2)
Aspect: molecular function
Evidence codes: IDA direct assay; IEA electronic annotation; TAS traceable author statement

Genes annotated directly (3):
- Dck (deoxycytidine kinase): enables, IEA
- Dguok (deoxyguanosine kinase): enables, TAS (part of dIMP salvage) PMID:12363036; IDA (has input 2'-deoxyinosine; has output 2'-deoxyinosine 5'-phosphate(2-)) PMID:6260206; IEA
- Tk2 (thymidine kinase 2, mitochondrial): enables, IEA

Further genes annotated to more specific terms (2):
Adk, Tk1
